Organism: Homo sapiens
Source: Enrichr library Rummagene kinases
Set type: gene sets mined from supplementary tables of open-access papers
Resource: https://rummagene.com/

Genes (56):
CCL25, ARHGEF18, ZNF426, PET100, ZNF562, NDUFA7, CTXN1, OR7D4, CAMSAP3, LRRC8E, CD320, OR1M1, STXBP2, ZNF317, RAB11B, EVI5L, MARCHF2, RETN, MCOLN1, ZNF670, MBD3L1, ZNF414, XAB2, ZNF358, MUC16,
ZNF561, PRAM1, RPS28, CLEC4G, FBXL12, MYO1F, CERS4, MAP2K7, ZNF846, ZNF558, ZNF266, SNAPC2, ADAMTS10, ACTL9, MCEMP1, KANK3, OR7G3, PNPLA6, FCER2, ANGPTL4, OR7E24, CD209, HNRNPM, TRAPPC5, TIMM44,
ZNF557, OR2Z1, PEX11G, ELAVL1, ZNF121, PCP2

Gene list: PMC5189935-pmed.1002201.s013.xlsx-HR HER2- Deletion-19P13 2 1 ERBB2
Study: PMC5189935
